Organism: Mycobacterium tuberculosis H37Rv
Source: iModulonDB, dataset modulome
Method: independent component analysis of an RNA expression compendium
Expression variance explained: 0.48%

Member genes:
- PPE1 (Rv0096): PPE family protein PPE1 [Cell motility]
- Rv0097: oxidoreductase [Secondary metabolites biosynthesis, transport, and catabolism]
- fcoT (Rv0098): fatty acyl CoA thioesterase FcoT [Function unknown]
- fadD10 (Rv0099): fatty-acid--CoA ligase FadD10 [Lipid transport and metabolism]
- Rv0100: hypothetical protein [Secondary metabolites biosynthesis, transport, and catabolism]

iModulon: SigC iModulon
Regulator: sigC
Function: Sigma Factor that plays a role in organism virulence and lethality
Category: Virulence/Persistence
Overlap with the known regulon: precision 0%, recall 0%
